Set: Organ system cancer
Species: Homo sapiens
Database: Enrichr library Jensen DISEASES
Set type: genes associated with a disease
Resource: http://diseases.jensenlab.org/

Genes (17):
- ABCC4 (ATP binding cassette subfamily C member 4 (PEL blood group))
- ADH1B (alcohol dehydrogenase 1B (class I), beta polypeptide)
- ADH7 (alcohol dehydrogenase 7 (class IV), mu or sigma polypeptide)
- BARD1 (BRCA1 associated RING domain 1)
- COL1A1 (collagen type I alpha 1 chain)
- CTDSPL (CTD small phosphatase like)
- FARP1 (FERM, ARH/RhoGEF and pleckstrin domain protein 1)
- FBN1 (fibrillin 1)
- GNA12 (G protein subunit alpha 12)
- GRIK1 (glutamate ionotropic receptor kainate type subunit 1)
- HAPLN1 (hyaluronan and proteoglycan link protein 1)
- HELQ (helicase, POLQ like)
- HLA-DQB1 (major histocompatibility complex, class II, DQ beta 1)
- KCNC2 (potassium voltage-gated channel subfamily C member 2)
- NAA25 (N-alpha-acetyltransferase 25, NatB auxiliary subunit)
- PKHD1 (PKHD1 ciliary IPT domain containing fibrocystin/polyductin)
- SLC10A2 (solute carrier family 10 member 2)
